# U5 snRNA 3'-end processing

Organism: Rattus norvegicus
Source: Gene Ontology annotations
Aspect: biological process
Evidence codes: IBA biological aspect of ancestor

Any process involved in forming the mature 3' end of a U5 snRNA molecule.

Genes annotated directly (2):
- Exosc8 (exosome component 8): involved in, IBA
- Exosc9 (exosome component 9): involved in, IBA

Identifier: GO:0034476
Synonyms: U5 snRNA 3' end processing
Parent terms: is a snRNA 3'-end processing
